Organism: Homo sapiens
Source: miEAA, miRTarBase mature

microRNAs (13):
hsa-miR-6126, hsa-miR-335-5p, hsa-miR-7515, hsa-miR-342-5p, hsa-let-7e-5p, hsa-miR-4635, hsa-miR-3936, hsa-miR-3179, hsa-miR-100-3p, hsa-miR-4664-5p, hsa-miR-5571-5p, hsa-miR-6864-5p, hsa-miR-6782-5p

microRNA set: ZFP3
